# cementum

Organism: Mus musculus
Source: Alliance of Genome Resources curated wild-type expression
Aspect: anatomical structure

Genes expressed here (9):
- Ppp3cb (protein phosphatase 3, catalytic subunit, beta isoform): (TS28, immunohistochemistry) PMID:22984995
- Ibsp (integrin binding sialoprotein): (TS28, RNA in situ) PMID:19587158
- Zfp354c (zinc finger protein 354C): (TS28, immunohistochemistry) PMID:12070276
- Ppp3r1 (protein phosphatase 3, regulatory subunit B, alpha isoform (calcineurin B, type I)): (TS28, immunohistochemistry) PMID:22984995
- Col14a1 (collagen, type XIV, alpha 1): (TS28, immunohistochemistry) PMID:28824450
- Fmod (fibromodulin): (TS28, immunohistochemistry) PMID:28824450
- Dcn (decorin): (TS28, immunohistochemistry) PMID:28824450
- Ppp3ca (protein phosphatase 3, catalytic subunit, alpha isoform): (TS28, immunohistochemistry) PMID:22984995
- Bgn (biglycan): (TS28, immunohistochemistry) PMID:28824450

Identifier: EMAPA:35203
Parent terms: is a tooth substance
